# signal clustering

Organism: Homo sapiens
Source: Gene Ontology annotations
Aspect: biological process
Evidence codes: ISS sequence or structural similarity

Grouping of multiple copies of a signal at a cellular location. May promote receptor clustering and alter the signal transduction response.

Genes annotated directly (1):
- SEMA5A (semaphorin 5A): involved in, ISS

Identifier: GO:1990256
Parent terms: is a regulation of signal transduction
